Gene set: PC(18:0/18:1(11Z))
Species: Homo sapiens
Database: Harmonizome dataset HMDB Metabolites of Enzymes
Link: http://www.hmdb.ca/metabolites/HMDB08037
Set type: metabolite
Association: protein-metabolite associations by manual literature curation
Measurement: association by literature curation

Genes (77):
- ABCB4 (ATP binding cassette subfamily B member 4)
- APOA5 (apolipoprotein A5)
- ARFGAP1 (ARF GTPase activating protein 1)
- ATP10A (ATPase phospholipid transporting 10A (putative))
- ATP10B (ATPase phospholipid transporting 10B (putative))
- ATP10D (ATPase phospholipid transporting 10D (putative))
- ATP11A (ATPase phospholipid transporting 11A)
- ATP11B (ATPase phospholipid transporting 11B (putative))
- ATP11C (ATPase phospholipid transporting 11C (ATP11C blood group))
- ATP8A1 (ATPase phospholipid transporting 8A1)
- ATP8A2 (ATPase phospholipid transporting 8A2)
- ATP8B1 (ATPase phospholipid transporting 8B1)
- ATP8B2 (ATPase phospholipid transporting 8B2)
- ATP8B3 (ATPase phospholipid transporting 8B3)
- ATP8B4 (ATPase phospholipid transporting 8B4 (putative))
- ATP9A (ATPase phospholipid transporting 9A)
- BDH1 (3-hydroxybutyrate dehydrogenase 1)
- CEPT1 (choline/ethanolamine phosphotransferase 1)
- CHKA (choline kinase alpha)
- CHPT1 (choline phosphotransferase 1)
- CLC (Charcot-Leyden crystal galectin)
- LCAT (lecithin-cholesterol acyltransferase)
- LPCAT1 (lysophosphatidylcholine acyltransferase 1)
- LPCAT2 (lysophosphatidylcholine acyltransferase 2)
- LPCAT3 (lysophosphatidylcholine acyltransferase 3)
- LRAT (lecithin retinol acyltransferase)
- LYPLA1 (lysophospholipase 1)
- LYPLA2 (lysophospholipase 2)
- MOGAT2 (monoacylglycerol O-acyltransferase 2)
- PCTP (phosphatidylcholine transfer protein)
- PCYT1A (phosphate cytidylyltransferase 1A, choline)
- PCYT1B (phosphate cytidylyltransferase 1B, choline)
- PEBP1 (phosphatidylethanolamine binding protein 1)
- PEBP4 (phosphatidylethanolamine binding protein 4)
- PEMT (phosphatidylethanolamine N-methyltransferase)
- PITPNA (phosphatidylinositol transfer protein alpha)
- PITPNB (phosphatidylinositol transfer protein beta)
- PITPNM1 (phosphatidylinositol transfer protein membrane associated 1)
- PITPNM2 (phosphatidylinositol transfer protein membrane associated 2)
- PITPNM3 (PITPNM family member 3)
- PLA2G10 (phospholipase A2 group X)
- PLA2G12A (phospholipase A2 group XIIA)
- PLA2G12B (phospholipase A2 group XIIB)
- PLA2G15 (phospholipase A2 group XV)
- PLA2G1B (phospholipase A2 group IB)
- PLA2G2A (phospholipase A2 group IIA)
- PLA2G2C (phospholipase A2 group IIC)
- PLA2G2D (phospholipase A2 group IID)
- PLA2G2E (phospholipase A2 group IIE)
- PLA2G2F (phospholipase A2 group IIF)
- PLA2G3 (phospholipase A2 group III)
- PLA2G4A (phospholipase A2 group IVA)
- PLA2G4B (phospholipase A2 group IVB)
- PLA2G4C (phospholipase A2 group IVC)
- PLA2G4D (phospholipase A2 group IVD)
- PLA2G4E (phospholipase A2 group IVE)
- PLA2G4F (phospholipase A2 group IVF)
- PLA2G5 (phospholipase A2 group V)
- PLA2G6 (phospholipase A2 group VI)
- PLB1 (phospholipase B1)
- PLCD3 (phospholipase C delta 3)
- PLD1 (phospholipase D1)
- PLD2 (phospholipase D2)
- PLD3 (phospholipase D family member 3)
- PLD4 (phospholipase D family member 4)
- PLD6 (phospholipase D family member 6)
- PLSCR1 (phospholipid scramblase 1)
- PLSCR2 (phospholipid scramblase 2)
- PLSCR3 (phospholipid scramblase 3)
- PLSCR4 (phospholipid scramblase 4)
- PLSCR5 (phospholipid scramblase family member 5)
- PLTP (phospholipid transfer protein)
- PNPLA6 (patatin like domain 6, lysophospholipase)
- PTDSS1 (phosphatidylserine synthase 1)
- SCGB1A1 (secretoglobin family 1A member 1)
- SGMS1 (sphingomyelin synthase 1)
- SGMS2 (sphingomyelin synthase 2)
